Cul3-RING ubiquitin ligase complex
Homo sapiens, Harmonizome dataset GO Cellular Component Annotations 2023

A ubiquitin ligase complex in which a cullin from the Cul3 subfamily and a RING domain protein form the catalytic core; substrate specificity is conferred by a BTB-domain-containing protein. (Gene Ontology, GO_0031463)

Link: http://amigo.geneontology.org/amigo/term/GO:0031463
Set type: cellular component
Association: gene-cellular component associations from curated gene annotations
Measurement: association by literature curation

Genes (36):
KLHL7, PDCD6, KLHL20, KBTBD7, KLHL3, KLHL42, KBTBD8, GAN, KCTD17, SPOPL, GLMN, KLHL24, KLHL22, KLHL25, CUL3, KBTBD6, ENC1, LZTR1, KLHL2, KEAP1, KLHL41, KLHL12, KLHL8, KCTD5, RBX1,
SPOP, ZSWIM8, KCTD10, KLHL13, KCTD2, KLHL9, PEF1, KLHL40, KCTD13, TNFAIP1, KLHL21
